postsynaptic actin cytoskeleton
Canis lupus familiaris, Gene Ontology annotations

The actin cytoskeleton that is part of a postsynapse.

Identifier: GO:0098871
Parent terms: is a actin cytoskeleton; is a postsynaptic cytoskeleton
Aspect: cellular component
Evidence codes: IEA electronic annotation

Genes annotated directly (4):
- FAM107A (family with sequence similarity 107 member A): is active in, IEA
- KPTN (kaptin, actin binding protein): located in, IEA
- MYH10 (myosin heavy chain 10): located in, IEA
- MYO9B (myosin IXB): is active in, IEA
